Organism: Drosophila melanogaster
Source: Gene Ontology annotations
Aspect: biological process
Evidence codes: IBA biological aspect of ancestor; IEA electronic annotation; IMP mutant phenotype

Genes annotated directly (3):
- Lam (Lamin): involved in, IMP PMID:9166402; IBA; IEA
- LamC (Lamin C): involved in, IMP PMID:19855837; IMP PMID:20702563; IBA; IEA
- yuri (yuri gagarin): involved in, IBA

GO term: nuclear pore localization
Any process in which nuclear pores are transported to, or maintained in, a specific location.
Identifier: GO:0051664
Synonyms: establishment and maintenance of nuclear pore localization; nuclear pore localisation
Parent terms: is a nucleus organization; is a protein-containing complex localization; is a localization within membrane
